# midbody abscission

Organism: Homo sapiens
Source: Harmonizome dataset GO Biological Process Annotations 2025
Set type: biological process
Association: gene-biological process associations from curated gene annotations
Measurement: association by literature curation

Genes (22):
- AURKB (aurora kinase B)
- CEP55 (centrosomal protein 55)
- CHMP1A (charged multivesicular body protein 1A)
- CHMP1B (charged multivesicular body protein 1B)
- CHMP2A (charged multivesicular body protein 2A)
- CHMP2B (charged multivesicular body protein 2B)
- CHMP4B (charged multivesicular body protein 4B)
- CHMP4C (charged multivesicular body protein 4C)
- CHMP5 (charged multivesicular body protein 5)
- CHMP6 (charged multivesicular body protein 6)
- CHMP7 (charged multivesicular body protein 7)
- IST1 (IST1 factor associated with ESCRT-III)
- KIF20A (kinesin family member 20A)
- MITD1 (microtubule interacting and trafficking domain containing 1)
- MTMR3 (myotubularin related protein 3)
- MTMR4 (myotubularin related protein 4)
- PDCD6IP (programmed cell death 6 interacting protein)
- RNF103-CHMP3 (RNF103-CHMP3 readthrough)
- SPART (spartin)
- VPS4A (vacuolar protein sorting 4 homolog A)
- VPS4B (vacuolar protein sorting 4 homolog B)
- ZFYVE19 (zinc finger FYVE-type containing 19)

Link: http://amigo.geneontology.org/amigo/term/GO:0061952
